Disease: familial hyperinsulinemic hypoglycemia 3
Species: Mus musculus
Database: Alliance of Genome Resources disease annotations
Description: A hyperinsulinemic hypoglycemia characterized by autosomal dominant inheritance of a reduced threshold for insulin release and hypoglycemia induced by fasting or protein rich meals that has material basis in activating mutations in the GCK gene on chromosome 7p13.
Identifier: DOID:0070216
Synonyms: HHF3; hyperinsulinemic hypoglycemia due to glucokinase deficiency; hyperinsulinism due to glucokinase deficiency
Parent terms: is a autosomal dominant disease; is a hyperinsulinemic hypoglycemia
Evidence codes: IEA electronic annotation; TAS traceable author statement

Associated genes (1):
- Gck (glucokinase): implicated, TAS (Gck<tm1Ydor>) PMID:33558985; TAS (Gck<tm3Mgn>) PMID:17353190 | implicated via orthology, IEA based on GCK (Hsa)
